# ATG4C

Organism: Homo sapiens
Source: Harmonizome dataset Pathway Commons Protein-Protein Interactions
Set type: interacting protein
Association: protein-protein associations from low-throughput or high-throughput protein-protein interaction data
Measurement: association by data aggregation

autophagy related 4C, cysteine peptidase. Autophagy is the process by which endogenous proteins and damaged organelles are destroyed intracellularly. Autophagy is postulated to be essential for cell homeostasis and cell remodeling during differentiation, metamorphosis, non-apoptotic cell death, and aging. Reduced levels of autophagy have been described in some malignant tumors, and a role for autophagy in controlling the unregulated cell growth linked to cancer has been proposed. This gene encodes a member of the autophagin protein family. The encoded protein is also designated as a member of the C-54 family of cysteine proteases. Alternate transcriptional splice variants, encoding the same protein, have been characterized. [provided by RefSeq, Jul 2008] (NCBI Entrez Gene Database, 84938)

Genes (12):
HNF1A, HNF4A, PRKDC, PSMC1, PSMC2, PSMC4, PSMC5, PSMD2, SMC1A, SPTLC1, UBC, USP11

Link: http://www.ncbi.nlm.nih.gov/gene/84938
